# keratosis follicularis spinulosa decalvans

Organism: Homo sapiens
Source: GenCC gene-disease validity submissions

Genes (2):
- MBTPS2 (membrane bound transcription factor peptidase, site 2): supportive (autosomal dominant, Orphanet) PMID:20672378; definitive (x-linked, G2P) PMID:20672378
- LRP1 (LDL receptor related protein 1): supportive (autosomal dominant, Orphanet) PMID:26142438

Identifier: MONDO:0000136
